Organism: Homo sapiens
Source: Human Phenotype Ontology gene annotations

Genes with this phenotype in their diseases (1):
- FOXL2 (forkhead box L2): Blepharophimosis-ptosis-epicanthus inversus syndrome plus (ORPHA:572333, occasional)

Phenotype: Supernumerary lacrimal punctum
A congenital developmental anomaly characterized by the presence of an additional lacrimal punctum in an eyelid.
Identifier: HP:0032514
Synonyms: Accessory puncta; Double lacrimal puncta; Double punctum; Lacrimal punctum, duplication; Punctum reduplication; Supernumerary punctum
Parent terms: is a Abnormal lacrimal punctum morphology
